# regulation of respiratory gaseous exchange by nervous system process

Organism: Bos taurus
Source: Gene Ontology annotations
Aspect: biological process
Evidence codes: IBA biological aspect of ancestor; IEA electronic annotation

A process carried out by the nervous system that is required for the proper control of respiratory gaseous exchange. This process occurs in the respiratory center of the brain in vertebrates.

Genes annotated directly (2):
- TSHZ3 (teashirt zinc finger homeobox 3): involved in, IBA
- PHOX2B (paired like homeobox 2B): involved in, IEA

Identifier: GO:0002087
Synonyms: neurological control of breathing; regulation of respiratory gaseous exchange by neurological system process
Parent terms: is a regulation of respiratory system process; is a nervous system process
